peroxisome biogenesis disorder due to PEX2 defect
Homo sapiens, GenCC gene-disease validity submissions

Identifier: MONDO:0100260

Genes (1):
- PEX2 (peroxisomal biogenesis factor 2): definitive (autosomal recessive, Natera)
